Organism: Mus musculus
Source: Gene Ontology annotations
Aspect: molecular function
Evidence codes: IBA biological aspect of ancestor; IEA electronic annotation

Genes annotated directly (1):
- Prpf39 (pre-mRNA processing factor 39): contributes to, IBA

Genes annotated directly: enables, IEA (195):
Gm25682, Gm25627, Gm22031, Gm22513, Gm22741, Gm25260, Gm23458, Gm24405, Gm26357, Gm25184, Gm26264, Gm23518, Gm26505, Gm24145, Gm25201, Gm25650, Gm25541, Gm25630, Gm23000, Gm22042, Gm24409, Gm24030, Gm22945, Gm23101, Gm24056,
Gm25308, Gm22054, Gm23497, Gm24977, Gm24622, Gm23303, Gm23494, Gm24446, Gm22082, Gm26007, Gm25338, Gm23039, Gm22472, Gm24626, Gm23737, Gm23376, Gm26110, Gm25796, Gm26121, Gm23464, Gm25581, Gm23692, Gm24136, Gm24251, Gm23980,
Gm25280, Gm24725, Gm25728, Gm24041, Gm25515, Gm25831, Gm24671, Gm22826, Gm25818, Rnu11, Gm23850, Gm25589, Gm25309, Gm25513, Gm23294, Gm24924, Gm24526, Gm24291, Gm23467, Gm25130, Gm23741, Gm24274, Gm25097, Gm22978, Gm25489,
Gm23336, Gm23249, Gm22739, Gm23230, Gm24547, Gm26361, Gm24036, Gm23845, Gm23099, Snrpc, Gm26442, Gm22248, Gm23686, Gm22126, Gm23441, Gm23509, Gm23796, Gm25124, Gm24038, Gm23738, Gm22738, Gm24788, Gm24922, Gm26244, Gm25926,
Gm23680, Gm22847, Gm22534, Gm25514, Gm23470, Gm25411, Gm26263, Gm23435, Gm22868, Gm22361, Gm24004, Gm23239, Gm23540, Gm22220, Gm22658, Gm23405, Gm24046, Gm22155, Gm23879, Gm23050, Gm24833, Gm23040, Gm24200, Gm23510, Gm23972,
Gm25140, Gm24152, Gm25004, Gm25587, Gm26046, Gm25542, Gm25699, Gm25134, Gm23021, Gm25938, Gm22866, Gm26312, Gm24305, Gm22979, Gm24032, Gm23031, Gm26473, Gm23895, Gm25005, Gm26126, Gm22105, Gm25115, Gm22350, Gm26249, Gm26057,
Gm24691, Gm23238, Gm22043, Gm23322, Gm23485, Gm24929, Gm25730, Gm22507, Gm22283, Gm24624, Gm23511, Gm23109, Gm25481, Gm24831, Gm22177, Gm23928, Gm22809, Gm23330, Gm23226, Gm22456, Gm22810, Gm26150, Gm23100, Gm23727, Gm25421,
Gm25704, Gm26044, Gm23664, Gm25189, Gm22145, Gm25721, Gm25785, Gm23838, Gm24940, Gm23447, Gm24524, Gm23054, Gm24621, Gm22656, Gm23240, Gm24890, Gm26146, Gm22713, Gm24192, Gm23735

GO term: pre-mRNA 5'-splice site binding
Binding to a pre-mRNA 5' splice site sequence.
Identifier: GO:0030627
Synonyms: pre-mRNA 5' splice site binding
Parent terms: is a pre-mRNA binding
